# familial hemophagocytic lymphohistiocytosis 3

Organism: Xenopus tropicalis
Source: Alliance of Genome Resources disease annotations
Evidence codes: IEA electronic annotation

A hemophagocytic lymphohistiocytosis that has material basis in a mutation of the UNC13D gene on chromosome 17q25.1.

Associated genes (1):
- unc13d (unc-13 homolog D): implicated via orthology, IEA based on UNC13D (Hsa); IEA based on UNC13D (Hsa), Unc13d (Mmu)

Identifier: DOID:0110923
Synonyms: FHL3; HLH3; HPLH3; UNC13D-RELATED CONDITION
Parent terms: is a autosomal recessive disease; is a Familial Hemophagocytic Lymphohistiocytoses
